PMC6883365 F2
Homo sapiens, Enrichr library PFOCR Pathways 2023

Study: PMC6883365
Set type: genes read from a pathway figure of a published paper
Resource: https://pfocr.wikipathways.org/

Genes (148):
- ACADL (acyl-CoA dehydrogenase long chain)
- AHR (aryl hydrocarbon receptor)
- AKT2 (AKT serine/threonine kinase 2)
- APC (APC regulator of Wnt signaling pathway)
- ARL2 (ARF like GTPase 2)
- ARNT (aryl hydrocarbon receptor nuclear translocator)
- ARNT2 (aryl hydrocarbon receptor nuclear translocator 2)
- ASH2L (ASH2 like, histone lysine methyltransferase complex subunit)
- CALM1 (calmodulin 1)
- CCNE1 (cyclin E1)
- CCNE2 (cyclin E2)
- CCNO (cyclin O)
- CPT1A (carnitine palmitoyltransferase 1A)
- CREBBP (CREB binding lysine acetyltransferase)
- CTBP2 (C-terminal binding protein 2)
- CUL1 (cullin 1)
- CUL3 (cullin 3)
- DKK2 (dickkopf Wnt signaling pathway inhibitor 2)
- DVL3 (dishevelled segment polarity protein 3)
- EP300 (EP300 lysine acetyltransferase)
- FBXW9 (F-box and WD repeat domain containing 9)
- FYN (FYN proto-oncogene, Src family tyrosine kinase)
- FZD1 (frizzled class receptor 1)
- FZD2 (frizzled class receptor 2)
- FZD4 (frizzled class receptor 4)
- FZD5 (frizzled class receptor 5)
- GBA1 (glucosylceramidase beta 1)
- GNAI2 (G protein subunit alpha i2)
- GNAT2 (G protein subunit alpha transducin 2)
- GNAZ (G protein subunit alpha z)
- GNB2 (G protein subunit beta 2)
- GNB4 (G protein subunit beta 4)
- GNG10 (G protein subunit gamma 10)
- GNG11 (G protein subunit gamma 11)
- GNG12 (G protein subunit gamma 12)
- GNG13 (G protein subunit gamma 13)
- GNG2 (G protein subunit gamma 2)
- GNG3 (G protein subunit gamma 3)
- GNG4 (G protein subunit gamma 4)
- GNG7 (G protein subunit gamma 7)
- GNGT1 (G protein subunit gamma transducin 1)
- GSK3B (glycogen synthase kinase 3 beta)
- H2AX (H2A.X variant histone)
- HADH (hydroxyacyl-CoA dehydrogenase)
- HADHA (hydroxyacyl-CoA dehydrogenase trifunctional multienzyme complex subunit alpha)
- HDAC3 (histone deacetylase 3)
- HRAS (HRas proto-oncogene, GTPase)
- IKBKG (inhibitor of nuclear factor kappa B kinase regulatory subunit gamma)
- KIFC3 (kinesin family member C3)
- KLHL12 (kelch like family member 12)
- KRAS (KRas proto-oncogene, GTPase)
- KREMEN2 (kringle containing transmembrane protein 2)
- LEO1 (LEO1 component of Paf1/RNA polymerase II complex)
- LGR4 (leucine rich repeat containing G protein-coupled receptor 4)
- LONP2 (lon peptidase 2, peroxisomal)
- LYN (LYN proto-oncogene, Src family tyrosine kinase)
- MACROH2A1 (macroH2A.1 histone)
- MED10 (mediator complex subunit 10)
- MED12 (mediator complex subunit 12)
- MED16 (mediator complex subunit 16)
- MED17 (mediator complex subunit 17)
- MED19 (mediator complex subunit 19)
- MED20 (mediator complex subunit 20)
- MED22 (mediator complex subunit 22)
- MED23 (mediator complex subunit 23)
- MED24 (mediator complex subunit 24)
- MED27 (mediator complex subunit 27)
- MED31 (mediator complex subunit 31)
- MED8 (mediator complex subunit 8)
- MED9 (mediator complex subunit 9)
- MEN1 (menin 1)
- MTF1 (metal regulatory transcription factor 1)
- NFKBIA (NFKB inhibitor alpha)
- NFYB (nuclear transcription factor Y subunit beta)
- NFYC (nuclear transcription factor Y subunit gamma)
- NPAS2 (neuronal PAS domain protein 2)
- NRAS (NRAS proto-oncogene, GTPase)
- NRF1 (nuclear respiratory factor 1)
- PAK1 (p21 (RAC1) activated kinase 1)
- PAK2 (p21 (RAC1) activated kinase 2)
- PDPK1 (3-phosphoinositide dependent protein kinase 1)
- PFDN2 (prefoldin subunit 2)
- PLCG2 (phospholipase C gamma 2)
- PORCN (porcupine O-acyltransferase)
- PPARA (peroxisome proliferator activated receptor alpha)
- PPARD (peroxisome proliferator activated receptor delta)
- PPARG (peroxisome proliferator activated receptor gamma)
- PPIC (peptidylprolyl isomerase C)
- PSMA1 (proteasome 20S subunit alpha 1)
- PSMA3 (proteasome 20S subunit alpha 3)
- PSMB8 (proteasome 20S subunit beta 8)
- PSMB9 (proteasome 20S subunit beta 9)
- PSMC2 (proteasome 26S subunit, ATPase 2)
- PSMD14 (proteasome 26S subunit, non-ATPase 14)
- PSMD2 (proteasome 26S subunit ubiquitin receptor, non-ATPase 2)
- PSMD3 (proteasome 26S subunit, non-ATPase 3)
- PSMD7 (proteasome 26S subunit, non-ATPase 7)
- PSMD9 (proteasome 26S subunit, non-ATPase 9)
- PSME4 (proteasome activator subunit 4)
- PYGO1 (pygopus family PHD finger 1)
- RAF1 (Raf-1 proto-oncogene, serine/threonine kinase)
- RGS11 (regulator of G protein signaling 11)
- RGS9 (regulator of G protein signaling 9)
- RORA (RAR related orphan receptor A)
- RSPO1 (R-spondin 1)
- RSPO3 (R-spondin 3)
- RYK (receptor like tyrosine kinase)
- SFRP2 (secreted frizzled related protein 2)
- SIN3B (SIN3 transcription regulator family member B)
- SKIC2 (SKI2 subunit of superkiller complex)
- SNX3 (sorting nexin 3)
- SOX1 (SRY-box transcription factor 1)
- SOX2 (SRY-box transcription factor 2)
- SOX3 (SRY-box transcription factor 3)
- SOX7 (SRY-box transcription factor 7)
- SRC (SRC proto-oncogene, non-receptor tyrosine kinase)
- SRY (sex determining region Y)
- SYK (spleen associated tyrosine kinase)
- TAB2 (TGF-beta activated kinase 1 (MAP3K7) binding protein 2)
- TAB3 (TGF-beta activated kinase 1 (MAP3K7) binding protein 3)
- TBCB (tubulin folding cofactor B)
- TBCC (tubulin folding cofactor C)
- TCP1 (t-complex 1)
- TEAD1 (TEA domain transcription factor 1)
- TEAD2 (TEA domain transcription factor 2)
- TERT (telomerase reverse transcriptase)
- TLE1 (TLE family member 1, transcriptional corepressor)
- TLE2 (TLE family member 2, transcriptional corepressor)
- TLE4 (TLE family member 4, transcriptional corepressor)
- TLE5 (TLE family member 5, transcriptional modulator)
- TNKS (tankyrase)
- TP53 (tumor protein p53)
- TRRAP (transformation/transcription domain associated protein)
- TUBB (tubulin beta class I)
- UBB (ubiquitin B)
- UBC (ubiquitin C)
- USP11 (ubiquitin specific peptidase 11)
- VBP1 (VHL binding protein 1)
- VPS29 (VPS29 retromer complex component)
- VPS35 (VPS35 retromer complex component)
- WIF1 (Wnt inhibitory factor 1)
- WNT1 (Wnt family member 1)
- WNT2 (Wnt family member 2)
- WNT3 (Wnt family member 3)
- WNT3A (Wnt family member 3A)
- WNT4 (Wnt family member 4)
- XPO1 (exportin 1)
- XRN2 (5'-3' exoribonuclease 2)
